Organism: Mus musculus
Source: Enrichr library MGI Mammalian Phenotype Level 4 2024
Set type: genes associated with a phenotype
Resource: http://www.informatics.jax.org/

Genes (23):
- Actb (actin, beta)
- Adamts3 (ADAM metallopeptidase with thrombospondin type 1 motif 3)
- Auts2 (autism susceptibility candidate 2)
- Cbx6 (chromobox 6)
- Fbxo4 (F-box protein 4)
- Flvcr2 (feline leukemia virus subgroup C cellular receptor 2)
- Hmgn1 (high mobility group nucleosomal binding domain 1)
- Hmgxb3 (HMG box domain containing 3)
- Iqgap2 (IQ motif containing GTPase activating protein 2)
- Pms2 (PMS1 homolog2, mismatch repair system component)
- Pten (phosphatase and tensin homolog)
- Pth1r (parathyroid hormone 1 receptor)
- Rala (Ras like proto-oncogene A)
- Rint1 (RAD50 interactor 1)
- Rundc1 (RUN domain containing 1)
- Slc20a2 (solute carrier family 20, member 2)
- Stk11 (serine/threonine kinase 11)
- Tbrg1 (transforming growth factor beta regulated gene 1)
- Trappc9 (trafficking protein particle complex 9)
- Trp53 (transformation related protein 53)
- Tsc1 (TSC complex subunit 1)
- Tusc2 (tumor suppressor 2, mitochondrial calcium regulator)
- Unk (unkempt family zinc finger)

Gene list: Increased Hemangioma Incidence MP:0002947
